TAF7L
Homo sapiens, Enrichr library BioPlex 2017

Set type: proteins that physically interact with the named protein or belong to its complex
Resource: http://bioplex.hms.harvard.edu/

Genes (17):
ARK2N, PSME4, TAF1, TAF10, TAF11, TAF12, TAF13, TAF2, TAF3, TAF4, TAF4B, TAF5, TAF6, TAF8, TAF9, TAF9B, UTP6
